# 3-Phenyl-5H-indeno[1,2-c]pyridazin-5-one

Organism: Homo sapiens
Source: DSigDB
Evidence: ChEMBL activity

Targets (3):
- AGTR1 (angiotensin II receptor type 1): IC50 7431.0 nM
- NPC1 (NPC intracellular cholesterol transporter 1): Potency 1258.9 nM
- RAB9A (RAB9A, member RAS oncogene family): Potency 562.3 nM
